Organism: Candida tropicalis MYA-3404
Source: Gene Ontology annotations
Aspect: cellular component
Evidence codes: IEA electronic annotation

Genes annotated directly (1):
- ABG1 (Abg1p): located in, IEA

GO term: endocytic vesicle
A membrane-bounded intracellular vesicle formed by invagination of the plasma membrane around an extracellular substance. Endocytic vesicles fuse with early endosomes to deliver the cargo for further sorting.
Identifier: GO:0030139
Synonyms: endocytotic transport vesicle; endocytotic vesicle
Parent terms: is a cytoplasmic vesicle
